Organism: Homo sapiens
Source: Harmonizome dataset GeneRIF Biological Term Annotations
Set type: biological term
Association: gene-biological term associations from literature-supported statements describing functions of genes
Measurement: association by literature curation

Genes (21):
ADAM17, ALDH2, APOE, BCO2, CETP, CSTF2, DESI2, F2, LIPG, MAFA, MAFB, NKX6-1, PCSK9, PDX1, PINK1, POU3F4, SERPINE1, SP3, TIMP2, TP53, TYMS

Set: inactivity
